Organism: Homo sapiens
Source: MSigDB 2026.2.Hs, GO biological process

Members (10):
ACAD8, ALDH6A1, BCAT1, BCAT2, BCKDHB, BCKDK, DBT, ECHS1, HIBADH, HIBCH

Set: GOBP_L_VALINE_CATABOLIC_PROCESS
L-valine catabolic process
Exact source: GO:0006574
